# Indomethacin

Organism: Homo sapiens
Source: Harmonizome dataset CTD Gene-Chemical Interactions
Set type: chemical
Association: gene-chemical associations by manual literature curation
Measurement: association by literature curation

Genes (217):
AVP, CCL3, PPARD, CTNNB1, IL4, SERPINA1, CCND2, INS, IL18, TP53, UGT1A10, NFKB1, BIRC3, PTK2, FN1, NOS3, EDN1, HSF1, GCLC, CRH, ICAM1, UGT1A6, NFKBIA, ITGB2, SLC22A2,
ANXA5, GDF15, MAPK3, PRKCE, POMC, JUN, BIRC5, CCL2, ADCY6, ALOX5, SLC22A7, GSTT1, SLC22A9, TRAF2, SLC22A6, CA2, CDKN1B, ABCB11, FGF10, LEP, AQP2, CASP3, XIAP, MYC, MMP2,
TAC1, TNFRSF21, AKR1C4, TJP1, CAT, UGT1A1, APC, BCL2L1, F3, PRKCB, ACE, SLC12A1, NFKBIB, STAT3, PTGS2, SOD1, HPGD, IL11, PRKCH, BID, VGF, NR4A1, ABCC3, YWHAE, GLO1,
XDH, ITGAM, VWF, SERPINE1, SLC22A12, TXN, AKT1, KEAP1, PCNA, FOS, BDKRB1, MBP, IL1B, PABPN1, TNFRSF1A, MKI67, UGT1A7, LAMC1, COL18A1, TCF7L2, APOE, CYP1A2, SLC23A2, UGT1A8, IL1A,
AKR1C1, MMP9, CCR3, SLC22A1, CYP19A1, KNG1, HSPA8, HSPA5, CA1, EGFR, SELL, LDLR, CDK4, ALOX12, CXCL10, AKR1C3, IL6, SELP, ABCC2, PPARA, CGB3, CYCS, SLC19A1, UGT2A1, CDH1,
CAPN2, TNF, GHRL, AKR1C2, NOS2, FAAH, UGT1A4, BAD, TIMP1, BAX, CCNB1, IL1RN, MMP14, CASP8, GSTT2, PARP1, ECE1, MPO, CASP6, MAPK1, RELA, PTGDR2, CXCL1, SLCO2A1, TLR4,
CASP9, NFE2L2, RB1, CDK2, SOD2, GNAS, AGT, IL2, STAT1, VEGFA, ABCC1, UGT1A9, CRYAB, EGR1, DDIT3, F2RL1, UGT2B7, LTA, BCL2, IFNG, HSBP1, PTGER2, REN, CCN4, PTGS1,
CDKN1A, CCL5, APP, UGT1A3, NOS1, CTSB, SLC16A1, CEBPA, ATF6, PRKN, BAK1, MAP2K4, NT5E, EGF, VIM, IL12A, IL12B, HSD11B2, GSR, FGF7, PTGR1, HMOX1, BCL2A1, THBS1, ABCC6,
SLC22A8, HSPA1A, PPARG, SLC9A3, CALCA, CFLAR, CCND1, TRPV1, NEFL, IL10, CCL4, TIMP2, NPPA, CCNE1, FBN1, FGF2, SLC22A11

Link: http://ctdbase.org/detail.go?type=chem&acc=D007213
